renal glycosuria
Drosophila melanogaster, Alliance of Genome Resources disease annotations

A renal tubular transport disease characterized by decreased renal tubular resorption of glucose from the urine in the absence of hyperglycemia and other signs of tubular dysfunction.

Identifier: DOID:9432
Synonyms: GLYS; GLYS1; renal diabetes; renal glucosuria
Parent terms: is a renal tubular transport disease; is a Glycosuria
Child terms with annotated genes: cataract 47 (1)
Evidence codes: IEA electronic annotation

Associated genes (1):
- glo (glorund): implicated via orthology, IEA based on Hnrnpf (Mmu)

Further genes annotated to more specific terms (1):
- Mct1 (Monocarboxylate transporter 1)
